fructokinase activity
Rattus norvegicus, Gene Ontology annotations

Catalysis of the reaction: ATP + D-fructose = ADP + D-fructose 6-phosphate.

Identifier: GO:0008865
Parent terms: is a hexokinase activity
Aspect: molecular function
Evidence codes: IBA biological aspect of ancestor; IDA direct assay; IEA electronic annotation; ISO sequence orthology

Genes annotated directly (5):
- Gck (glucokinase): enables, IDA PMID:6477520; IDA PMID:7742312; IBA; IEA; 1 more
- Hk1 (hexokinase 1): enables, IDA PMID:13211595; IDA PMID:5871820; IBA; IEA
- Hk2 (hexokinase 2): enables, IDA PMID:5871820; IBA; IEA
- Hk3 (hexokinase 3): enables, IDA PMID:5871820; IBA; IEA
- Hkdc1 (hexokinase domain containing 1): enables, IBA; IEA
